Organism: Mus musculus
Source: Enrichr library miRTarBase 2017
Set type: experimentally supported targets of a microRNA
Resource: http://mirtarbase.mbc.nctu.edu.tw/

Genes (38):
- Rdh13 (retinol dehydrogenase 13 (all-trans and 9-cis))
- Fzd3 (frizzled class receptor 3)
- Ehhadh (enoyl-Coenzyme A, hydratase/3-hydroxyacyl Coenzyme A dehydrogenase)
- St8sia1 (ST8 alpha-N-acetyl-neuraminide alpha-2,8-sialyltransferase 1)
- Kcnk6 (potassium inwardly-rectifying channel, subfamily K, member 6)
- Epb42 (erythrocyte membrane protein band 4.2)
- Csrnp2 (cysteine-serine-rich nuclear protein 2)
- Armc2 (armadillo repeat containing 2)
- Rragd (Ras-related GTP binding D)
- Sass6 (SAS-6 centriolar assembly protein)
- Nln (neurolysin (metallopeptidase M3 family))
- Prok2 (prokineticin 2)
- Neu4 (sialidase 4)
- Xpo1 (exportin 1)
- Gabra2 (gamma-aminobutyric acid type A receptor subunit alpha 2)
- Ptpro (protein tyrosine phosphatase receptor type O)
- Gata5 (GATA binding protein 5)
- Map3k1 (mitogen-activated protein kinase kinase kinase 1)
- Plekhh1 (pleckstrin homology, MyTH4 and FERM domain containing H1)
- Angptl7 (angiopoietin-like 7)
- Zdhhc3 (zinc finger, DHHC domain containing 3)
- Iars1 (isoleucyl-tRNA synthetase 1)
- Ccdc157 (coiled-coil domain containing 157)
- Rs1 (retinoschisis (X-linked, juvenile) 1 (human))
- Ifngr2 (interferon gamma receptor 2)
- Glra2 (glycine receptor, alpha 2 subunit)
- Pnpla3 (patatin-like phospholipase domain containing 3)
- Paqr5 (progestin and adipoQ receptor family member V)
- Prkci (protein kinase C, iota)
- Dzank1 (double zinc ribbon and ankyrin repeat domains 1)
- Tox4 (TOX high mobility group box family member 4)
- Pik3c2b (phosphatidylinositol-4-phosphate 3-kinase catalytic subunit type 2 beta)
- Casz1 (castor zinc finger 1)
- Ctps2 (cytidine 5'-triphosphate synthase 2)
- Ube2n (ubiquitin-conjugating enzyme E2N)
- Fbxl17 (F-box and leucine-rich repeat protein 17)
- Kcnj10 (potassium inwardly-rectifying channel, subfamily J, member 10)
- Arvcf (armadillo repeat gene deleted in velocardiofacial syndrome)

Gene list: mmu-miR-376c-3p
